Organism: Homo sapiens
Source: ChEA3 tissue library, heart
Content: genes co-expressed with the factor in samples of this tissue

Co-expressed genes (300):
ZNF780B UBR1 SPG11 ZNF662 MKLN1 LNPEP ZNF17 ATE1 STK33 TRPM7 MAP4K3 SETDB2 N4BP2L2 CLK4 ZFYVE16 ZNF562 MLH3 TTC21B ALS2 SCAF11 ZNF233 KLF12 TRAPPC8 VPS8 PCM1
SENP7 ZSCAN30 MYO9A ZFP3 SOS2 MFN1 ZFP14 TDRD3 ZMYM6 ZNF585B MAP3K2 LPP SNX13 FNIP1 ZNF234 HECTD1 DDX60 ANK2 CNKSR3 PPP1R9A C3orf70 HEATR5B ZNF619 TUT4 ZNF615
ZNF283 ZNF568 AFG1L ARHGAP5 KATNAL1 ZNF782 SETX APC STAG1 DYRK1A CRYBG3 ZNF510 PHLDB2 WDFY3 STK3 ANKAR ZNF594 BMPR2 FAM135A CEP192 MPDZ ATF7IP GTPBP10 ZNF527 TRMT9B
DDX60L ZNF250 SYNE2 LATS1 ZNF91 SPEF2 ARFGEF1 CEP43 ZNF407 ZNF431 ZNF426 ASH1L BDP1 SFMBT1 UBR2 ZFAND4 PAN3 AGO4 IFT172 BLTP1 ZNF224 CENPC ZNF432 HCFC2 ZNF354C
ZNF776 ZNF33A RAPGEF2 CNTLN DDX6 ZC3H12C LTN1 RNF19A ATAD2B SYCP2 DENND1B ZDHHC17 ARMC2 HEMK2 TENT2 KMT5B VPS36 ZFX ADGRB3 TPP2 ZNF700 QTMAN HECW2 ZNF41 LCLAT1
FSD1L NUBPL C6orf163 TMEM170B DOP1A ABCC9 ZDHHC15 CEP350 ZNF99 PLD1 PIK3CA BRD10 DDHD2 MAP3K4 NR2C2 ZNF680 NCKAP5 NFIB NCOA2 CEP44 UBN2 VPS54 ZNF480 AKAP6 ZNF26
MTMR9 ZNF181 LIN7A ANKRD26 ATP8A1 TASOR NAPG ZNF248 CEP70 AGO3 SLK RICTOR ZNF546 ATRX HERC1 EEIG2 ZNF780A PDS5B CLN5 ANGEL2 UBR3 RFTN2 BIRC6 ADGRL3 LNX2
EFCAB7 TMOD2 KRIT1 APPL1 OPA1 FCHO2 PIK3R4 ZNF772 CTNNA3 PXMP4 ZNF577 RP11-213G2.3 AGTPBP1 PLXNC1 GCFC2 NAA16 NFIA STAM2 CDKL5 RAPGEF6 IKZF2 CEP112 ICA1L ATM CNTRL
FBXW7 DLG2 NPHP3 LRRC57 ZEB2 ZNF37A KIAA0825 ZBTB25 SP4 USP45 DNAAF9 TOP2B FRY DENND4C C9orf72 RIC8B RP11-849F2.7 PHC3 RASAL2 CDKAL1 ZBTB41 EMSY REV3L ERCC6L2 FGD4
RNF180 NHLRC3 NEK1 ZBTB44 TCEANC2 CYB5R5 PCDH9 ZNF12 MBD5 USP25 DGKH ZNF793 COBLL1 STRN3 DMD BRAF CCDC88A LAMA3 SFMBT2 TMEM106B USP16 VCPIP1 TBC1D32 USP8 ZNF418
RUFY3 ARHGAP12 IBTK RBM26 CNOT6L ARMC8 HTN3 RUFY2 ZMYM5 POLK COG3 EPC2 SCAF8 SWT1 ARHGEF12 PIBF1 ZNF132 NHLRC2 MYCBP2 ZNF844 CADPS2 ATP11B VPS50 HFM1 UBE4A
RTTN ZNF704 ARHGAP15 DPY19L2 ZNF37BP TSTD2 FAT4 STRN ATF2 ZNF44 TAF9B ICE2 VWA8 NBAS RNF144A MORC3 PIK3R1 B3GALNT1 MTRNR2L11 SMAD5 PEG3 RABEP1 PUS10 ZNF451 NUFIP2

Transcription factor: ZNF559 (zinc finger protein 559)
